Organism: Drosophila melanogaster
Source: FlyBase gene groups

Members (2):
- l(3)72Dp (lethal (3) 72Dp)
- l(3)72Dr (lethal (3) 72Dr)

Gene group: Gamma-glutamyl hydrolases (GGH)
Identifier: FBgg0001408
Parent terms: subgroup of Cysteine peptidases (CPEPT); subgroup of Peptidase family c26 (C26)
